chr11 43559656 43581483
Homo sapiens, miEAA, miRBase Cluster precursor

microRNAs (2):
hsa-mir-129-2, hsa-mir-670
